PHENSTATIN
Homo sapiens, Probes & Drugs

Targets (15):
- TUBA1A (tubulin alpha 1a): biochemical pActivity 5.52
- TUBA1B (tubulin alpha 1b): biochemical pActivity 5.52
- TUBA1C (tubulin alpha 1c): biochemical pActivity 5.52
- TUBA3C (tubulin alpha 3c): biochemical pActivity 5.52
- TUBA3E (tubulin alpha 3e): biochemical pActivity 5.52
- TUBA4A (tubulin alpha 4a): biochemical pActivity 5.52
- TUBB (tubulin beta class I): biochemical pActivity 5.52
- TUBB1 (tubulin beta 1 class VI): biochemical pActivity 5.52
- TUBB2A (tubulin beta 2A class IIa): biochemical pActivity 5.52
- TUBB2B (tubulin beta 2B class IIb): biochemical pActivity 5.52
- TUBB3 (tubulin beta 3 class III): biochemical pActivity 5.52
- TUBB4A (tubulin beta 4A class IVa): biochemical pActivity 5.52
- TUBB4B (tubulin beta 4B class IVb): biochemical pActivity 5.52
- TUBB6 (tubulin beta 6 class V): biochemical pActivity 5.52
- TUBB8 (tubulin beta 8 class VIII): biochemical pActivity 5.52
